fibrillar center
Arabidopsis thaliana, Gene Ontology annotations

A structure found most metazoan nucleoli, but not usually found in lower eukaryotes; surrounded by the dense fibrillar component; the zone of transcription from multiple copies of the pre-rRNA genes is in the border region between these two structures.

Identifier: GO:0001650
Synonyms: fibrillar centre
Parent terms: is a cellular anatomical structure; part of nucleolus
Aspect: cellular component
Evidence codes: IBA biological aspect of ancestor

Genes annotated directly (1):
- AT3G18310 (TATA box-binding protein associated factor RNA polymerase I subunit C): is active in, IBA
